microRNA set: cellular pigmentation (GO:0033059)
Species: Homo sapiens
Database: miEAA, GO Annotations indirect mature

microRNAs (2):
- hsa-miR-335-5p
- hsa-miR-488-3p
